Organism: Homo sapiens
Source: Enrichr library BioPlex 2017
Set type: proteins that physically interact with the named protein or belong to its complex
Resource: http://bioplex.hms.harvard.edu/

Genes (12):
EIF3E EIF3F EIF3G EIF3H EIF3I EIF3L EIF3M EIF4A1 GPBP1 GPBP1L1 PSMD12 RSPH9

Set: EIF3C
